BIOCARTA_FMLP_PATHWAY
Homo sapiens, MSigDB 2026.2.Hs, BioCarta pathways

fMLP induced chemokine gene expression in HMC-1 cells. Neutrophils respond to bacterial infection by releasing reactive oxygen species that kill bacteria and by expressing chemokines that attract other immune cells to the site of infection. The multisubunit enzyme NADPH oxidase expressed by neutrophils produces reactive oxygen species rapidly released in what is known as the respiratory burst. Activity of the NADPH oxidase is induced by fMLP receptor ligands, formylated peptides from bacteria. The fMLP receptor is a G-protein coupled receptor, FPR-1, that activates Map kinase pathways and phospholipase C. Phospholipase C activation releases IP3 and calcium, activating protein kinase C and also activating the transcription factor NFAT, which contributes to activation of chemokine genes. One of the components of the NADPH oxidase is p47phox. PKC activation phosphorylates p47phox to activate NADPH oxidase activity. Activation of Map kinase cascades leads to Erk1/Erk2 dependent p47phox phosphorylation as well as activation of the Elk-1 transcription factor and chemokine gene expression. Inhibition of p38 did not affect p47phox phosphorylation, indicating that p38 is not involved in Erk1/2 activation of the NADPH oxidase. Inhibition of p38 did inhibit NADPH oxidase though, indicating that other pathways contribute to activation of this enzyme. The pathways involved in neutrophils activation are important to understand innate immune responses to bacterial infection.

Members (34):
- PLCB1 (phospholipase C beta 1)
- MAPK3 (mitogen-activated protein kinase 3)
- HRAS (HRas proto-oncogene, GTPase)
- MAP2K1 (mitogen-activated protein kinase kinase 1)
- RELA (RELA proto-oncogene, NF-kB subunit)
- NCF1 (neutrophil cytosolic factor 1)
- GNA15 (G protein subunit alpha 15)
- MAP3K1 (mitogen-activated protein kinase kinase kinase 1)
- NFATC1 (nuclear factor of activated T cells 1)
- NFATC4 (nuclear factor of activated T cells 4)
- NFKBIA (NFKB inhibitor alpha)
- MAP2K2 (mitogen-activated protein kinase kinase 2)
- RAC1 (Rac family small GTPase 1)
- PIK3C2G (phosphatidylinositol-4-phosphate 3-kinase catalytic subunit type 2 gamma)
- MAP2K3 (mitogen-activated protein kinase kinase 3)
- NFATC2 (nuclear factor of activated T cells 2)
- CALM3 (calmodulin 3)
- MAP2K6 (mitogen-activated protein kinase kinase 6)
- FPR1 (formyl peptide receptor 1)
- CALM1 (calmodulin 1)
- PPP3CA (protein phosphatase 3 catalytic subunit alpha)
- RAF1 (Raf-1 proto-oncogene, serine/threonine kinase)
- CALM2 (calmodulin 2)
- ELK1 (ETS transcription factor ELK1)
- MAPK14 (mitogen-activated protein kinase 14)
- PPP3CB (protein phosphatase 3 catalytic subunit beta)
- MAPK1 (mitogen-activated protein kinase 1)
- CAMK1 (calcium/calmodulin dependent protein kinase I)
- PPP3CC (protein phosphatase 3 catalytic subunit gamma)
- PAK1 (p21 (RAC1) activated kinase 1)
- CAMK1G (calcium/calmodulin dependent protein kinase IG)
- NFKB1 (nuclear factor kappa B subunit 1)
- NCF2 (neutrophil cytosolic factor 2)
- NFATC3 (nuclear factor of activated T cells 3)
